Organism: Mus musculus
Source: ChIP-Atlas target genes
Method: ChIP-seq peaks within 1 kb of the transcription start site, averaged over public experiments; at most 1,000 genes are listed

Genes ranked by mean peak score (6):
Oasl1, Asmt, Rps29, Zfat, Fgfbp3, Cdh1

Factor: Mta1 (metastasis associated 1)
